Cell type: Stem cell, Fetal thymus
Species: Homo sapiens
Database: CellMarker 2.0
Cell Ontology: CL:0000034
Papers: Single-Cell RNA Sequencing Resolves Spatiotemporal Development of Pre-thymic Lymphoid Progenitors and Thymus Organogenesis in Human Embryos. Immunity 2019 (PMID 31604687)
Tissue: Fetal thymus
Condition: normal

Marker genes (1):
- CD34 (CD34 molecule): experiment (PMID 31604687)
